# Schwann cell development

Organism: Homo sapiens
Source: Harmonizome dataset GO Biological Process Annotations 2023
Set type: biological process
Association: gene-biological process associations from curated gene annotations
Measurement: association by literature curation

The process aimed at the progression of a Schwann cell over time, from initial commitment of the cell to a specific fate, to the fully functional differentiated cell. Schwann cells are found in the peripheral nervous system, where they insulate neurons and axons, and regulate the environment in which neurons function. (Gene Ontology, GO_0014044)

Genes (9):
- ADGRG6 (adhesion G protein-coupled receptor G6)
- ARHGEF10 (Rho guanine nucleotide exchange factor 10)
- CNTNAP1 (contactin associated protein 1)
- LGI4 (leucine rich repeat LGI family member 4)
- MYOC (myocilin)
- NF1 (neurofibromin 1)
- PARD3 (par-3 family cell polarity regulator)
- SIRT2 (sirtuin 2)
- SKI (SKI proto-oncogene)

Link: http://amigo.geneontology.org/amigo/term/GO_0014044
